# abnormal sixth pharyngeal arch morphology

Organism: Mus musculus
Source: Mouse Genome Informatics, Mammalian Phenotype annotations of single-gene genotypes

any structural anomaly of the sixth arch which contributes to the development of the sternocleidomastoid and trapezius muscles

Genes whose perturbation gives this phenotype (2):
- Tbx1 (T-box 1): Tbx1<tm1Bld>/Tbx1<tm5Bld> PMID:16914493
- Rdh10 (retinol dehydrogenase 10 (all-trans)): Rdh10<trex>/Rdh10<trex> PMID:22319578

Further genes annotated to more specific terms (16):
B9d2 Chd7 Ece1 Ednra Mrtfb Nrp1 Pax3 Pitx2 Plxnd1 Prrc2b Rpgrip1l Sh3pxd2a Smg9 Tbx2 Traf6 Vegfa

Identifier: MP:0006347
Synonyms: abnormal sixth branchial arch morphology
Parent terms: is a abnormal pharyngeal arch morphology
Child terms with annotated genes: abnormal sixth pharyngeal arch artery morphology (18); absent sixth pharyngeal arch (1)
